ALZHEIMERS DISEASE BIOMARKERS
Homo sapiens, Enrichr library GWAS Catalog 2025

Set type: genes mapped to variants associated with a trait
Resource: https://www.ebi.ac.uk/gwas

Genes (20):
TOMM40 ARID1B APOE BCHE ITGA1 CCDC50 UTS2B CCDC134 NECTIN2 GMNC EFNA5 EDIL3 APOC1 NUAK1 NFIB ITGA6 PIK3R1 GLIS3 NCR2 EPC2
